Organism: Homo sapiens
Source: MSigDB 2026.2.Hs, GO molecular function

Members (6):
- PTRHD1 (peptidyl-tRNA hydrolase domain containing 1)
- PTRH2 (peptidyl-tRNA hydrolase 2)
- ETF1 (eukaryotic translation termination factor 1)
- MRPL58 (mitochondrial ribosomal protein L58)
- PTRH1 (peptidyl-tRNA hydrolase 1 homolog)
- MTRFR (mitochondrial translation release factor in rescue)

Gene set: GOMF_PEPTIDYL_TRNA_HYDROLASE_ACTIVITY
peptidyl-tRNA hydrolase activity
Exact source: GO:0004045
